microRNA set: GO0051647 nucleus localization
Species: Mus musculus
Database: miEAA, miRWalk GO mature

microRNAs (9):
mmu-let-7b-5p mmu-miR-124-3p mmu-miR-133a-3p mmu-miR-136-5p mmu-miR-17-5p mmu-miR-1a-3p mmu-miR-223-3p mmu-miR-301b-3p mmu-miR-340-5p
